cellular response to mechanical stimulus
Canis lupus familiaris, Gene Ontology annotations

Any process that results in a change in state or activity of a cell (in terms of movement, secretion, enzyme production, gene expression, etc.) as a result of a mechanical stimulus.

Identifier: GO:0071260
Synonyms: cellular mechanical stimulus response
Parent terms: is a response to mechanical stimulus; is a cellular response to abiotic stimulus; is a cellular response to external stimulus
Aspect: biological process
Evidence codes: IBA biological aspect of ancestor; IEA electronic annotation; ISS sequence or structural similarity

Genes annotated directly (3):
- PIEZO1 (piezo type mechanosensitive ion channel component 1): involved in, IBA
- AQP1 (aquaporin 1): involved in, ISS; IEA
- SOX9 (SRY-box transcription factor 9): involved in, ISS

Genes annotated directly: involved in, IEA (24):
- IL1B (interleukin 1 beta)
- TLR5 (toll like receptor 5)
- ANKRD1 (ankyrin repeat domain 1)
- TNFRSF8 (TNF receptor superfamily member 8)
- TMEM87A (transmembrane protein 87A)
- FADD (Fas associated via death domain)
- LTBR (lymphotoxin beta receptor)
- MYD88 (MYD88 innate immune signal transduction adaptor)
- PECAM1 (platelet and endothelial cell adhesion molecule 1)
- PLEC (plectin)
- TNFSF14 (TNF superfamily member 14)
- IRF1 (interferon regulatory factor 1)
- COL1A1 (collagen type I alpha 1 chain)
- BCL10 (BCL10 immune signaling adaptor)
- MAP3K1 (mitogen-activated protein kinase kinase kinase 1)
- TLR4 (toll like receptor 4)
- CRADD (CASP2 and RIPK1 domain containing adaptor with death domain)
- BNIP3 (BCL2 interacting protein 3)
- MAP3K2 (mitogen-activated protein kinase kinase kinase 2)
- KCNK4 (potassium two pore domain channel subfamily K member 4)
- TMEM150C (transmembrane protein 150C)
- TLR3 (toll like receptor 3)
- TLR8 (toll like receptor 8)
- CASP2 (caspase 2)
